Organism: Homo sapiens
Source: DisGeNET, all sources
Class: Congenital Abnormality

Score 0.3 or more (28):
- NAT2 (N-acetyltransferase 2)
- BHMT (betaine--homocysteine S-methyltransferase)
- CSF2 (colony stimulating factor 2)
- CYP1A2 (cytochrome P450 family 1 subfamily A member 2)
- FOLR1 (folate receptor alpha)
- FOLR2 (folate receptor beta)
- GLI3 (GLI family zinc finger 3)
- IFNG (interferon gamma)
- INS (insulin)
- MTHFD1 (methylenetetrahydrofolate dehydrogenase, cyclohydrolase and formyltetrahydrofolate synthetase 1)
- MTHFR (methylenetetrahydrofolate reductase)
- NPY1R (neuropeptide Y receptor Y1)
- PAX3 (paired box 3)
- PRSS8 (serine protease 8)
- PYY (peptide YY)
- RRM1 (ribonucleotide reductase catalytic subunit M1)
- CCL2 (C-C motif chemokine ligand 2)
- SKI (SKI proto-oncogene)
- TBXT (T-box transcription factor T)
- ZIC2 (Zic family zinc finger 2)
- SPINT2 (serine peptidase inhibitor, Kunitz type 2)
- CECR2 (CECR2 histone acetyl-lysine reader)
- GHRL (ghrelin and obestatin prepropeptide)
- VANGL2 (VANGL planar cell polarity protein 2)
- GRHL3 (grainyhead like transcription factor 3)
- FUZ (fuzzy planar cell polarity protein)
- VANGL1 (VANGL planar cell polarity protein 1)
- ZIC5 (Zic family zinc finger 5)

Disease: Diastematomyelia
UMLS: C0011999
